# ARID2 (AT-rich interaction domain 2)

Organism: Homo sapiens
Source: ChEA3 tissue library, osteoblast
Content: genes co-expressed with the factor in samples of this tissue

Co-expressed genes (300):
GAPVD1, TAOK1, ZNF148, ZNF292, PDS5A, MED13, TNKS, MYO9A, KMT2C, RIF1, DENND4C, RO60, NRIP1, RBM12B, DDX6, UBE3A, ZYG11B, ERCC6L2, ALMS1, MAP3K2, FRS2, ASH1L, LCOR, CEP350, INO80D,
RLF, THUMPD1, KMT2A, TRIM33, KDM5A, ZMYM4, SBNO1, ZNF236, UBR5, POU2F1, ZXDB, SP3, USP34, SPIN1, TMED8, TDRD3, PHC3, USP24, RSBN1, ATG2B, UBE4A, APPL1, SHPRH, MKLN1, SMAD5,
LMTK2, USP9X, TET2, BRD10, PHIP, REST, RLIM, JMJD1C, HECTD1, ZC3H11A, XRN1, MIB1, CENPC, MSL2, ZBTB41, ZNF280C, PPP6R3, NUFIP2, CEP85L, ZNF708, S100PBP, FRYL, NF1, ASB7, SMG1,
ANGEL2, BRWD1, ZFP30, CHD1, ZNF644, PTAR1, SMCHD1, ZBTB37, BPTF, SMAD4, BAG5, ATL3, PCM1, MGA, RAPGEF2, PDE7A, ICE1, RAP2A, SETX, ELK4, TET1, SCAF8, PIKFYVE, USP22, CAND1,
RNF169, ATAD2B, ZNF354C, EPC2, WASHC4, PAFAH1B2, N4BP2, ZFX, ZNF782, ZNF518A, LCA5, NOTCH2, DMXL1, RAPGEF6, ZNF484, FER, CEP295, HAPSTR1, SMARCAD1, NHLRC2, USF3, CSNK1A1, RANBP2, LRRC58, ZNF587B,
KAT6A, BLTP1, FBXO21, TULP4, ZMYM2, KIF27, LINS1, RICTOR, RUFY2, PBRM1, ZSCAN23, FOXP1, ZNF624, RIMKLBP2, PCNX1, RBFOX2, MORC3, ZZZ3, BRAF, CASK, CASD1, SOCS6, GPATCH2L, PAN3, TMX2P1,
KMT2E, VPS13D, ANKRD12, ZKSCAN2, ZFYVE9, HUWE1, STRN, ZNF776, LRBA, ECPAS, ARFGEF1, ZNF652, CNOT6L, BIRC6, PRR14L, NCOA2, CHD4, ARHGAP32, SLC30A7, RC3H1, CCNT1, PTPN14, PPM1A, WDFY3, PYGO1,
ZNF780B, LRIG2, NIPBL, CUL5, NSD1, CHD8, VCPIP1, ANKRD36, ZNF264, EPC1, SNX13, ACAP2, CSDE1, MATR3, TENT2, IFT70A, ZNF398, BNIP2, ZNF510, ARIH1, DENND1B, RALGAPA1, ARHGEF12, RP11-484L7.2, TBC1D5,
TTC21B, ALG10B, ARHGAP35, RP11-113D6.10, SETD2, CPLANE1, ZBTB10, RB1CC1, MON2, SNRK, SIKE1, ZNF91, GTF2A1, TASOR, ZNF800, ZNF623, HOOK3, FBXL4, ZBED6, AKAP9, UBR2, ATMIN, PHF20L1, MTMR7, RP11-792A8.3,
MIER1, SPG11, EPM2AIP1, ZNF407, BLTP3B, CHD9, EML4, ZBTB33, ZNF441, ZBTB1, TMTC3, DDHD1, SLK, KANSL1L, CDK13, MBD5, RBM12, HERC1, SOS2, ZMYM1, HELZ, RBMS3, KIAA1143, PLEKHM3, CRYBG3,
TOGARAM1, TRAPPC8, CSNK1G3, KLHL11, DENND6A, ZNF615, ZC2HC1A, BTBD7, PIAS2, ADGB, BCLAF1, ZNF638, TNKS2, NBAS, TECRL, TRAPPC11, XPO4, ANKRD36B, ZNF808, ANKRD36C, RALGAPA2, SCAF11, ERBIN, ZSCAN20, CEP192,
ZNF805, UBN2, NR1D2, ZCCHC14, ZNF658, RP11-274B21.1, ATXN7, HIPK3, UBXN7, ZNF81, UFL1, PHF3, NR2C2, ETAA1, BCAT1, ARHGAP12, CACUL1, PAXIP1, IQGAP1, NUP133, LTN1, ARL5A, ZBTB44, SLC39A9, LNPEP
